Kinase: MAPK6 (mitogen-activated protein kinase 6)
Species: Homo sapiens
Database: KEA3, ARCHS4.coexp library
Content: genes co-expressed with the kinase across public RNA-seq samples

Co-expressed genes (300):
ABCE1, ACACA, ACLY, ACSL3, ACSL4, ACVR2B, ADAMTS19, ADH5, ADNP2, AGPAT5, AK4, ANKRD50, ARCN1, ARHGAP11A, ARL5B, ASCC3, ATP13A3, AZIN1, BCAT1, BEND3, BUB1, BUB1B, BZW1, CAMSAP2, CAND1,
CANX, CAPRIN1, CBX1, CBX5, CCDC6, CCNA2, CCNG1, CCT4, CCT5, CCT6A, CCT8, CD24, CD2AP, CDH1, CHML, CKAP5, CLIC4, CLTC, CNOT1, COPS2, CRIPTO, CSDE1, CSE1L, CSNK1A1, CSNK2A1,
CTNNA1, CTNNB1, CXADR, CXCL8, CYP51A1, DCP2, DCPH1, DDX21, DESI2, DHX15, DHX9, DLGAP5, DNA2, DNAJA1, DNAJA2, DNMT3B, DSC2, DSG2, DSP, ECPAS, ECT2, EIF2S1, EIF3A, EIF3E, EIF4B,
EIF4E, EIF4G2, ENAH, ENTPD7, EPRS1, ERCC6L, ESRP1, ETF1, EXOC5, FBXO30, FDFT1, FEM1B, FNBP1L, FRAS1, FUBP1, FZD6, FZD7, G3BP1, G3BP2, GARS1, GDI2, GFPT1, GJB2, GMPS, GNPNAT1,
GSK3B, GSR, GULP1, HDAC2, HEATR1, HECTD1, HMGB3, HMGCR, HMGCS1, HMMR, HNRNPA1, HNRNPA2B1, HNRNPC, HNRNPF, HNRNPK, HNRNPU, HSD17B4, HSP90AB1, HSP90B1, HSPA13, HSPA8, HSPA9, HSPD1, HYOU1, IARS1,
IDE, IDH1, IGF2BP1, IGF2BP3, IGSF3, IPO5, IPO7, JARID2, JPT2, KDM1A, KDM5B, KIF5B, KPNA4, KPNB1, KTN1, L1TD1, LARP1, LARP4, LARS1, LGR4, LIN28A, LIN28B, LMAN1, LRPPRC, LYPLA1,
MAK16, MAP4K3, MED13, MIB1, MORF4L1, MORF4L2, MSH2, MSH6, MTFR1, MTHFD2, MYO1B, NAA15, NAA50, NAP1L1, NARS1, NBN, NCKAP1, NDC1, NLN, NOLC1, NONO, NPM1, NR6A1, NRAS, NUCKS1,
NUDCD1, NUDT21, NUFIP2, NUP205, NUP58, NUS1, OLA1, OPA1, OXSR1, PAICS, PANK3, PAWR, PHC1, PIK3C2A, PLEKHA8, POLR3G, PPP6R3, PRKAB2, PRKCI, PRPF40A, PSAT1, PSME4, PTBP3, PTGES3, PTPN11,
PTPRK, QSER1, RAD23B, RAN, RARS1, RBBP8, RBM12, RBM27, RCC2, RIF1, RPRD1A, RRAS2, RRM2B, SACK1B, SALL2, SALL4, SEC24A, SELENOI, SEPHS1, SEPTIN10, SERBP1, SERPINB2, SERPINB5, SET, SFPQ,
SINHCAF, SKIL, SLC16A1, SLC25A13, SLC25A24, SLC38A1, SLC38A2, SLC7A11, SLK, SMARCAD1, SMARCC1, SMS, SPCS3, SPDL1, SQLE, SRP54, SRP9, SRSF1, SSB, STARD4, STK26, SUPT16H, SYNCRIP, TARS1, TCEA1,
TCP1, TERF1, TFAM, TJP1, TM9SF3, TMEM167A, TMPO, TMTC3, TNPO1, TOMM20, TRIM37, TRIM71, TUBB, TWF1, TXNRD1, UBE2E1, UBE2K, UBFD1, UBQLN1, UBR5, UBTD2, UGDH, UGP2, USO1, USP22,
USP32, USP44, USP7, UTP20, VASH2, VDAC1, VRTN, WASL, WDFY1, WDHD1, WDR75, WWC2, XPO1, XPOT, XRCC5, YES1, YWHAE, YWHAG, YWHAZ, ZC3H12C, ZFP42, ZNF146, ZNF217, ZNF281, ZNF770
